Organism: Mus musculus
Source: Gene Ontology annotations
Aspect: cellular component
Evidence codes: IEA electronic annotation

Genes annotated directly (1):
- Col6a3 (collagen, type VI, alpha 3): part of, IEA

Further genes annotated to more specific terms (8):
Col28a1 Col6a1 Col6a2 Col6a4 Col6a5 Col6a6 Col7a1 Dcn

GO term: von-Willerbrand-factor-A-domain-rich collagen trimer
A family of collagens containing multiple von Willebrand factor A (vWA) domains.
Identifier: GO:0140158
Parent terms: is a collagen trimer
Child terms with annotated genes: collagen type VI trimer (6); collagen type VII trimer (1); collagen type XXVIII trimer (1)
